Relations of Homo sapiens FGD4 in curated interaction databases, through Pathway Commons

FGD4 interacts with ACTA1 (HPRD) [PMID 9668039]; ACTB (BioGRID) [PMID 34079125]; BBLN (BioGRID) [PMID 32296183]; CAPZA2 (IntAct/BioGRID) [PMID 26496610]; CCDC86 (BioGRID) [PMID 32203420]; CDC42 (BioGRID) [PMID 32203420]; CTDSPL2 (BioGRID) [PMID 32203420]; CUL3 (BioGRID) [PMID 35563538]; DDX39A (BioGRID) [PMID 32393512]; DNAJC9 (IntAct/BioGRID) [PMID 32203420]; ESR1 (IntAct/BioGRID) [PMID 31527615]; FGD3 (IntAct/BioGRID) [PMID 28514442, 33961781]; GOLM1 (IntAct) [PMID 27569582]; GSN (BioGRID) [PMID 32203420]; KIF14 (BioGRID) [PMID 31586073]; LANCL1 (IntAct/BioGRID) [PMID 32203420]; NEFL (BioGRID) [PMID 32203420]; PDIA3 (BioGRID) [PMID 32203420]; PLEC (BioGRID) [PMID 32203420]; POTEE (BioGRID) [PMID 32203420]; PRKCA (IntAct/BioGRID) [PMID 28514442, 33961781]; PRKN (BioGRID) [PMID 35509820]; VIRMA (BioGRID) [PMID 29507755].